Organism: Mus musculus
Source: TFLink, small- and large-scale evidence (part 3 of 3)

Targets, continued:
Pttg1, Pttg1ip, Ptx3, Puf60, Pum1, Pum2, Pum3, Pura, Purb, Pus1, Pus10, Pus7l, Pvr, Pwwp2a, Pwwp3a, Pxmp2, Pxmp4, Pxn, Pxylp1, Pygl, Pygo2, Pym1, Pyroxd1, Qdpr, Qpctl,
Qrich1, Qrsl1, Qser1, Qsox2, Qtgal, Qtrt2, R3hdm1, R3hdm2, R3hdm4, Rab10, Rab11a, Rab11b, Rab11fip1, Rab11fip2, Rab11fip3, Rab13, Rab14, Rab18, Rab1b, Rab22a, Rab24, Rab27b, Rab29, Rab2b, Rab30,
Rab35, Rab36, Rab37, Rab39a, Rab3a, Rab3b, Rab3gap2, Rab40c, Rab42, Rab4b, Rab5a, Rab5b, Rab5c, Rab5if, Rab6a, Rab6b, Rab8a, Rabac1, Rabep1, Rabep2, Rabgap1, Rabgap1l, Rabggtb, Rabif, Rabl3,
Rabl6, Rac2, Racgap1, Rack1, Rad17, Rad18, Rad21, Rad23b, Rad51, Rad51ap1, Rad51ap2, Rad51b, Rad51c, Rad52, Rad54l, Rad9a, Rad9b, Radil, Rae1, Raet1e, Raf1, Rai1, Rala, Ralbp1, Ralgapa1,
Ralgapa2, Ralgapb, Ralgds, Ralgps2, Raly, Ran, Ranbp1, Ranbp2, Ranbp3, Ranbp6, Ranbp9, Rangap1, Rap1b, Rap1gap, Rap1gds1, Rap2a, Rapgef2, Rapgef3, Rapgefl1, Rara, Rarb, Rarg, Rarres2, Rars1, Rars2,
Rasal1, Rasal2, Rasal3, Rasgef1b, Rasgrp2, Rasgrp3, Rasl11a, Rassf1, Rassf2, Rassf7, Raver1, Rax, Rb1, Rb1cc1, Rbbp4, Rbbp5, Rbbp6, Rbbp7, Rbck1, Rbfox2, Rbfox3, Rbks, Rbl2, Rbm12b2, Rbm14,
Rbm15, Rbm15b, Rbm19, Rbm20, Rbm22, Rbm25, Rbm26, Rbm33, Rbm34, Rbm38, Rbm39, Rbm4, Rbm42, Rbm46, Rbm4b, Rbm5, Rbm6, Rbm7, Rbm8a, Rbms1, Rbms2, Rbms3, Rbmxl2, Rbp3, Rbp7,
Rbpj, Rbsn, Rc3h1, Rcan1, Rcan2, Rcan3, Rcbtb2, Rcc1, Rcc1l, Rcc2, Rccd1, Rce1, Rchy1, Rcn1, Rcn3, Rcor1, Rcor2, Rcor3, Rd3l, Rdh10, Rdh11, Rdh12, Rdh5, Rdm1, Rdx,
Reck, Recql, Recql4, Recql5, Reep3, Reep4, Reep6, Relb, Reln, Relt, Renbp, Rer1, Rere, Resf1, Rest, Retreg2, Retreg3, Rev1, Rev3l, Rex2, Rexo1, Rexo2, Rexo4, Rfc1, Rfc2,
Rfc3, Rfc4, Rfesd, Rffl, Rfk, Rft1, Rfwd3, Rfx1, Rfx2, Rfx3, Rfx4, Rfx5, Rfx7, Rfxank, Rfxap, Rgl1, Rgl2, Rgma, Rgmb, Rgp1, Rgs1, Rgs10, Rgs12, Rgs13, Rgs16,
Rgs2, Rgs3, Rgs6, Rgs7, Rgs7bp, Rgs8, Rgs9, Rgsl1, Rhbdd1, Rhbdd2, Rhbdd3, Rhbdf1, Rhbdf2, Rhbdl2, Rhbdl3, Rhd, Rheb, Rhebl1, Rhoa, Rhob, Rhobtb1, Rhobtb2, Rhobtb3, Rhod, Rhog,
Rhoh, Rhoj, Rhoq, Rhot1, Rhpn1, Rhpn2, Ribc1, Ribc2, Ric3, Ric8b, Rictor, Rida, Rif1, Rin3, Ring1, Riok2, Riok3, Ripk2, Ripor1, Ripor2, Rit1, Rit2, Rita1, Rlim, Rmc1,
Rmdn1, Rmdn2, Rmdn3, Rmi1, Rmi2, Rmnd1, Rmnd5a, Rmp64, Rnase4, Rnaseh2a, Rnaseh2b, Rnaseh2c, Rnasek, Rnasel, Rnd3, Rnf10, Rnf103, Rnf11, Rnf111, Rnf114, Rnf121, Rnf123, Rnf126, Rnf13, Rnf135,
Rnf138, Rnf139, Rnf14, Rnf141, Rnf144a, Rnf145, Rnf150, Rnf152, Rnf167, Rnf169, Rnf170, Rnf181, Rnf185, Rnf187, Rnf19a, Rnf2, Rnf20, Rnf216, Rnf217, Rnf220, Rnf227, Rnf24, Rnf25, Rnf26, Rnf31,
Rnf32, Rnf34, Rnf38, Rnf4, Rnf40, Rnf41, Rnf43, Rnf44, Rnf5, Rnf6, Rnf7, Rnf7l, Rnf8, Rnft1, Rnft2, Rngtt, Rnpc3, Rnpep, Rnps1, Ro60, Robo1, Robo2, Robo3, Rock1, Ropn1l,
Ror2, Rora, Rorb, Rorc, Rp1l1, Rpa1, Rpa3, Rpain, Rpap1, Rpap2, Rpe, Rpf1, Rpf2, Rpgr, Rpgrip1l, Rpia, Rpl10, Rpl10a, Rpl11, Rpl13, Rpl13a, Rpl14, Rpl15, Rpl18, Rpl18a,
Rpl19, Rpl21, Rpl22, Rpl22l1, Rpl23, Rpl23a, Rpl24, Rpl26, Rpl27, Rpl27a, Rpl28, Rpl29, Rpl3, Rpl30, Rpl31, Rpl32, Rpl34, Rpl35a, Rpl36, Rpl36a, Rpl37, Rpl37a, Rpl38, Rpl39, Rpl4,
Rpl41, Rpl5, Rpl6, Rpl7, Rpl7a, Rpl7l1, Rpl8, Rpl9, Rplp0, Rplp1, Rplp2, Rpn1, Rpn2, Rpp14, Rpp38, Rprd1b, Rprd2, Rprm, Rps10, Rps11, Rps12, Rps13, Rps14, Rps15a, Rps16,
Rps17, Rps18, Rps19, Rps19bp1, Rps2, Rps20, Rps21, Rps23, Rps24, Rps25, Rps26, Rps27, Rps27a, Rps27l, Rps28, Rps29, Rps3, Rps3a1, Rps5, Rps6, Rps6ka1, Rps6ka2, Rps6ka4, Rps6ka5, Rps6kb1,
Rps6kc1, Rps7, Rps8, Rps9, Rptor, Rpusd1, Rpusd2, Rpusd3, Rpusd4, Rragb, Rragc, Rras, Rrbp1, Rreb1, Rrh, Rrm2, Rrp12, Rrp1b, Rrp8, Rrp9, Rsad1, Rsbn1, Rsbn1l, Rsl24d1, Rsph3b,
Rsph4a, Rsph9, Rspry1, Rsrc1, Rsrc2, Rsrp1, Rsu1, Rtca, Rtcb, Rtel1, Rtf2, Rtkn2, Rtl6, Rtn1, Rtn3, Rtn4ip1, Rtn4rl1, Rtp1, Rtraf, Rubcn, Rufy2, Rufy3, Rundc1, Rundc3b, Runx1t1,
Runx3, Ruvbl1, Ruvbl2, Rwdd1, Rwdd4a, Rxfp3, Rxrb, Rxylt1, S100a3, S100a5, S100pbp, S1pr1, Saa2, Saa4, Sac3d1, Sack1h, Sacm1l, Sacs, Sae1, Safb, Safb2, Sag, Sall2, Sall3, Sall4,
Samd1, Samd10, Samd11, Samd13, Samd4, Samd7, Samd8, Samd9l, Samm50, Samtor, Sap30, Sap30bp, Sapcd1, Sapcd2, Saraf, Sardh, Sarnp, Sars2, Sart1, Sart3, Sash1, Sass6, Satb1, Satb2, Sav1,
Saxo6, Saysd1, Sbds, Sbf1, Sbf2, Sbk1, Sbno1, Sbspon, Sc5d, Scaf11, Scaf8, Scai, Scamp1, Scamp3, Scamp4, Scara5, Scarb1, Sccpdh, Scd2, Scd4, Scel, Scfd1, Scg5, Scgb1b2, Schip1,
Scimp, Sclt1, Scml4, Scn4b, Scnm1, Scnn1a, Sco1, Sco2, Scoc, Scp2, Scpep1, Scrib, Scrn1, Scrn2, Scrt2, Scyl3, Sdad1, Sdc1, Sdc3, Sdccag8, Sdf2l1, Sdf4, Sdhaf3, Sdhaf4, Sdhb,
Sdhc, Sdk1, Sdk2, Sec11c, Sec13, Sec14l1, Sec14l4, Sec16a, Sec22a, Sec22b, Sec22c, Sec23a, Sec23b, Sec23ip, Sec24c, Sec24d, Sec31a, Sec31b, Sec61a1, Sec61b, Sec62, Secisbp2l, Sel1l, Sel1l3, Selenbp1,
Selenof, Selenoh, Selenoi, Selenok, Selenom, Selenoo, Selenop, Selenos, Selenot, Selenow, Selp, Selplg, Sema3a, Sema3b, Sema3e, Sema3f, Sema4a, Sema4c, Sema4d, Sema5a, Sema5b, Sema6a, Sema6d, Senp1, Senp2,
Senp3, Senp6, Senp7, Sephs1, Sephs2, Sepsecs, Septin11, Septin4, Septin5, Septin7, Septin9, Serbp1, Sergef, Serinc3, Serinc4, Serp1, Serp2, Serpina3m, Serpinb11, Serpinb3a, Serpinb5, Serpinb7, Serpinb9b, Serpine2, Serpinf1,
Serpini1, Sertad1, Sertad2, Sesn1, Sesn3, Set, Setbp1, Setd1a, Setd1b, Setd2, Setd3, Setd5, Setd6, Setd7, Setdb2, Setx, Sez6, Sez6l2, Sf1, Sf3a2, Sf3a3, Sf3b1, Sf3b2, Sf3b3, Sf3b4,
Sf3b6, Sfi1, Sfmbt1, Sfpq, Sfr1, Sft2d1, Sfxn2, Sfxn5, Sgcb, Sgce, Sgf29, Sgip1, Sgms1, Sgms2, Sgo1, Sgo2, Sgpl1, Sgpp1, Sgsm2, Sgsm3, Sgta, Sh2b1, Sh2b2, Sh2b3, Sh2d3c,
Sh2d5, Sh3bgrl, Sh3bgrl3, Sh3bp1, Sh3bp4, Sh3bp5l, Sh3gl1, Sh3glb2, Sh3rf1, Sh3yl1, Shank2, Shank3, Sharpin, Shb, Shc1, Shc4, Shisa2, Shisa3, Shisa7, Shkbp1, Shld2, Shoc2, Shox2, Shpk, Shq1,
Shroom3, Siae, Siah3, Sidt1, Sigmar1, Sik1, Sik2, Sik3, Sil1, Sin3a, Sinhcaf, Sipa1l1, Sipa1l3, Sir2l1, Sirpa, Sirt2, Sirt3, Sirt4, Sirt6, Sirt7, Six3, Six5, Six6, Ska1, Ska2,
Ska3, Skic2, Skic3, Skic8, Skida1, Skp1, Skp2, Slain1, Slain2, Slamf1, Slamf6, Slamf7, Slamf9, Slbp, Slc11a2, Slc12a6, Slc12a9, Slc13a4, Slc14a1, Slc15a2, Slc15a3, Slc15a4, Slc16a11, Slc16a13, Slc16a6,
Slc17a1, Slc17a5, Slc18b1, Slc1a1, Slc1a3, Slc1a4, Slc1a5, Slc22a15, Slc22a17, Slc22a21, Slc23a2, Slc23a4, Slc24a4, Slc25a1, Slc25a11, Slc25a12, Slc25a19, Slc25a20, Slc25a22, Slc25a23, Slc25a25, Slc25a27, Slc25a29, Slc25a3, Slc25a33,
Slc25a35, Slc25a36, Slc25a38, Slc25a39, Slc25a4, Slc25a40, Slc25a42, Slc25a44, Slc25a51, Slc26a11, Slc26a2, Slc26a3, Slc26a6, Slc26a7, Slc27a3, Slc27a6, Slc29a1, Slc29a3, Slc2a1, Slc2a12, Slc2a13, Slc2a3, Slc30a1, Slc30a3, Slc30a5,
Slc30a7, Slc30a9, Slc31a2, Slc33a1, Slc35a3, Slc35a5, Slc35b1, Slc35b2, Slc35b3, Slc35b4, Slc35d2, Slc35e1, Slc35e2, Slc35e3, Slc35f5, Slc35g1, Slc37a3, Slc37a4, Slc38a12, Slc38a2, Slc38a3, Slc38a4, Slc38a9, Slc39a1, Slc39a13,
Slc39a14, Slc39a3, Slc39a6, Slc39a7, Slc39a9, Slc3a2, Slc40a1, Slc41a1, Slc43a1, Slc43a2, Slc44a5, Slc45a1, Slc45a4, Slc4a1ap, Slc4a2, Slc4a7, Slc4a8, Slc5a10, Slc5a2, Slc5a6, Slc5a9, Slc60a2b, Slc61a1, Slc66a1, Slc6a20a,
Slc6a6, Slc6a8, Slc72a1, Slc75a1, Slc7a11, Slc7a2, Slc7a3, Slc7a6os, Slc8b1, Slc9a1, Slc9a5, Slc9a8, Slc9c1, Slc9d1, Slco3a1, Slco4a1, Slfn9, Slirp, Slit2, Slit3, Slitrk5, Slk, Slmap, Slu7, Slx4,
Slx4ip, Smad1, Smad2, Smad3, Smad4, Smad5, Smad6, Smad7, Smap1, Smarca4, Smarca5, Smarcad1, Smarcc1, Smarcc2, Smarcd1, Smarcd2, Smarcd3, Smarce1, Smc1a, Smc1b, Smc2, Smc3, Smc4, Smc6, Smchd1,
Smco3, Smcr8, Smdt1, Smg1, Smg5, Smg6, Smg7, Smg8, Smg9, Smim10l1, Smim11, Smim12, Smim13, Smim14, Smim17, Smim19, Smim20, Smim22, Smim26, Smim30, Smim5, Smim7, Smn1, Smndc1, Smox,
Smpd1, Smpd2, Smpd3, Smpd4, Smpdl3b, Smtn, Smurf1, Smurf2, Smyd2, Smyd3, Smyd4, Snai3, Snap25, Snap29, Snapc1, Snapc3, Snapc4, Snapc5, Snd1, Sned1, Snhg16, Snip1, Snn, Snph, Snrk,
Snrnp200, Snrnp25, Snrnp27, Snrnp35, Snrnp40, Snrnp48, Snrnp70, Snrpa1, Snrpb, Snrpb2, Snrpc, Snrpd1, Snrpd2, Snrpd3, Snrpe, Snrpg, Sntb2, Sntg1, Snu13, Snupn, Snw1, Snx1, Snx10, Snx11, Snx12,
Snx14, Snx15, Snx17, Snx18, Snx19, Snx2, Snx21, Snx25, Snx27, Snx29, Snx4, Snx5, Snx6, Snx8, Socs2, Socs4, Socs5, Sod1, Sod2, Son, Sorbs2, Sorcs1, Sorl1, Sort1, Sos1,
Sowaha, Sowahb, Sowahc, Sox11, Sox12, Sox17, Sox18, Sox4, Sox5, Sox6, Sox8, Sp1, Sp140l2, Sp2, Sp3, Sp4, Sp5, Spa17, Spaca6, Spag4, Spag6, Spag7, Spag9, Sparc, Spart,
Spata13, Spata17, Spata18, Spata2, Spata31e2, Spata6, Spata6l, Spata7, Spats2, Spc24, Spcs1, Spcs2, Spcs3, Spdl1, Spdya, Specc1l, Speg, Spg11, Spg21, Spg7, Sphk1, Sphk2, Spice1, Spidr, Spin1,
Spink10, Spink11, Spint2, Spire2, Spmap2l, Spns1, Spo11, Spock1, Spock2, Spop, Spp1, Spp2, Sppl3, Spred1, Spred2, Spred3, Sprtn, Spry1, Spry4, Spsb1, Spsb4, Sptbn1, Sptbn4, Sptlc2, Sptssa,
Spty2d1, Sqle, Sra1, Srbd1, Srcap, Srcin1, Srd5a3, Srebf1, Srebf2, Srek1ip1, Srgap2, Srgap3, Srgn, Srm, Srp14, Srp19, Srp68, Srp72, Srpk1, Srpk2, Srpra, Srprb, Srr, Srrm1, Srrm4,
Srrt, Srsf1, Srsf11, Srsf2, Srsf3, Srsf4, Srsf5, Srsf6, Srsf7, Srsf9, Ss18, Ss18l2, Ssb, Ssbp1, Ssbp2, Ssbp3, Ssc4d, Ssc5d, Ssh1, Ssh2, Ssmem1, Ssna1, Sspn, Ssr2, Ssr3,
Ssrp1, Ssx2ip, Ssxb2, St13, St18, St3gal2, St3gal3, St3gal5, St6gal1, St6gal2, St6galnac3, St6galnac5, St6galnac6, St7, St7l, Stag1, Stag3, Stam, Stam2, Stambp, Stambpl1, Stap1, Stard4, Stard5, Stard7,
Stard9, Stat3, Stat5a, Stat5b, Stat6, Stau1, Stau2, Stc1, Stc2, Stil, Sting1, Stip1, Stk11ip, Stk16, Stk24, Stk25, Stk3, Stk32c, Stk33, Stk35, Stk36, Stk38, Stk39, Stk4, Stk40,
Stkld1, Stmn4, Stom, Stoml1, Stoml2, Ston1, Stox2, Stpg1, Stra6, Strada, Stradb, Strbp, Strip1, Strip2, Strn3, Strn4, Stt3a, Stt3b, Stub1, Stum, Stx16, Stx19, Stx1a, Stx4a, Stx8,
Stxbp2, Stxbp3, Stxbp4, Stxbp5l, Stxbp6, Styk1, Sub1, Sucla2, Suclg1, Suco, Suds3, Sugct, Sugp1, Sugp2, Sulf2, Sult1d1, Sult1e1, Sult2b1, Sult4a1, Sumf1, Sumo2, Sumo3, Sun1, Sun2, Supt16,
Supt20, Supt3, Supt4a, Supt5, Supt6, Supt7l, Supv3l1, Surf1, Surf2, Surf6, Susd1, Susd3, Susd6, Suv39h1, Suv39h2, Suz12, Sv2b, Sval2, Svil, Svopl, Swi5, Sybu, Syde2, Syf2, Syk,
Syn3, Syncrip, Syne2, Syngap1, Syngr1, Syngr3, Syngr4, Synj1, Synm, Syp, Sypl1, Sypl2, Sys1, Syt1, Syt14, Syt16, Syt3, Syt7, Syvn1, Szt2, Taar4, Taar7a, Taar7d, Taar7e, Tab2,
Tab3, Tac2, Taco1, Tada1, Tada2b, Tada3, Taf10, Taf13, Taf1a, Taf1d, Taf3, Taf4, Taf5, Taf6l, Taf8, Taf9, Tafa5, Tagln3, Tal1, Taldo1, Tanc1, Tango6, Tank, Taok3, Tapbp,
Tarbp2, Tardbp, Tars1, Tars2, Tars3, Tas1r1, Tasor2, Tasp1, Tatdn1, Tatdn2, Tatdn3, Tax1bp3, Tbata, Tbc1d1, Tbc1d10a, Tbc1d10b, Tbc1d12, Tbc1d14, Tbc1d15, Tbc1d16, Tbc1d19, Tbc1d20, Tbc1d23, Tbc1d31, Tbc1d32,
Tbc1d5, Tbc1d7, Tbc1d9, Tbc1d9b, Tbca, Tbcb, Tbcc, Tbcd, Tbce, Tbkbp1, Tbl1xr1, Tbl2, Tbl3, Tbp, Tbpl1, Tbr1, Tbrg4, Tbx18, Tbx19, Tbx2, Tbx3, Tc2n, Tcaf2, Tcea1, Tceal3,
Tceal7, Tceanc, Tceanc2, Tcerg1, Tcf12, Tcf19, Tcf3, Tcf4, Tcf7, Tcf7l2, Tchp, Tcn2, Tcp1, Tcp11, Tcp11l2, Tcta, Tcte2, Tcte3, Tctn1, Tctn3, Tdp1, Tdp2, Tdrd3, Tdrd5, Tdrkh,
Tead2, Tecpr1, Tecr, Tedc1, Tedc2, Teddm2, Tef, Tefm, Telo2, Ten1, Tenm2, Tenm3, Tenm4, Tent4a, Tent4b, Tent5c, Tent5d, Tepsin, Terf2, Terf2ip, Tesk1, Tesk2, Tesmin, Tet3, Tex10,
Tex14, Tex2, Tex22, Tex261, Tex29, Tex30, Tex44, Tex48, Tex9, Tfam, Tfap2b, Tfap2c, Tfap4, Tfb1m, Tfb2m, Tfcp2, Tfdp1, Tfdp2, Tfeb, Tfec, Tff2, Tfip11, Tfpt, Tfrc, Tgds,
Tgfa, Tgfb1i1, Tgfb3, Tgfbr1, Tgfbr2, Tgfbr3, Tgfbrap1, Tgif1, Tgs1, Tha1, Thada, Thap1, Thap11, Thap12, Thap2, Thap4, Thbs3, Them4, Them6, Thnsl1, Thoc1, Thoc2, Thoc3, Thoc6, Thop1,
Thra, Thrap3, Thsd4, Thtpa, Thumpd1, Tia1, Tial1, Ticrr, Tigd3, Tigd5, Timcc, Timeless, Timm10, Timm10b, Timm13, Timm17a, Timm17b, Timm21, Timm22, Timm23, Timm44, Timm50, Timm9, Timp1, Tinf2,
Tiparp, Tipin, Tiprl, Tjp1, Tjp2, Tlcd1, Tlcd2, Tlcd5, Tle1, Tle3, Tle4, Tle6, Tlk2, Tln2, Tlr1, Tlx3, Tm2d1, Tm2d3, Tm9sf1, Tm9sf2, Tm9sf4, Tma16, Tma7, Tmbim4, Tmc5,
Tmcc1, Tmcc2, Tmcc3, Tmco6, Tmed1, Tmed10, Tmed2, Tmed4, Tmed7, Tmed9, Tmem101, Tmem106b, Tmem106c, Tmem108, Tmem109, Tmem11, Tmem115, Tmem116, Tmem119, Tmem120b, Tmem121b, Tmem123, Tmem126b, Tmem131l, Tmem132a,
Tmem132e, Tmem135, Tmem138, Tmem140, Tmem141, Tmem143, Tmem144, Tmem147, Tmem14c, Tmem151a, Tmem158, Tmem160, Tmem161a, Tmem163, Tmem167b, Tmem168, Tmem169, Tmem170, Tmem170b, Tmem176a, Tmem176b, Tmem179, Tmem179b, Tmem183a, Tmem184b,
Tmem184c, Tmem185a, Tmem186, Tmem19, Tmem191, Tmem198b, Tmem203, Tmem209, Tmem215, Tmem216, Tmem218, Tmem220, Tmem229a, Tmem229b, Tmem231, Tmem234, Tmem237, Tmem240, Tmem242, Tmem245, Tmem248, Tmem25, Tmem256, Tmem258, Tmem259,
Tmem260, Tmem263, Tmem267, Tmem275, Tmem35b, Tmem37, Tmem38a, Tmem39a, Tmem39b, Tmem41b, Tmem43, Tmem44, Tmem51, Tmem59, Tmem60, Tmem62, Tmem63a, Tmem63b, Tmem64, Tmem65, Tmem67, Tmem68, Tmem69, Tmem74b, Tmem79,
Tmem80, Tmem87a, Tmem87b, Tmem9, Tmem94, Tmem97, Tmem9b, Tmf1, Tmod2, Tmprss11e, Tmprss5, Tmprss6, Tmsb10, Tmsb4x, Tmt1a, Tmtc1, Tmtc3, Tmtc4, Tmub1, Tmub2, Tmx2, Tmx3, Tmx4, Tnfaip1, Tnfaip3,
Tnfaip6, Tnfaip8, Tnfaip8l2, Tnfrsf12a, Tnfrsf13b, Tnfrsf17, Tnfrsf19, Tnfrsf9, Tnfsf18, Tnik, Tnk2, Tnks2, Tnnt3, Tnpo1, Tnpo2, Tnpo3, Tnr, Tnrc18, Tnrc6a, Tnrc6b, Tnrc6c, Tob1, Tob2, Toe1, Togaram2,
Tollip, Tom1l2, Tomm20, Tomm22, Tomm40, Tomm40l, Tomm6, Tomm7, Tomm70a, Top1, Top1mt, Top2a, Top2b, Top3a, Top3b, Top6bl, Topbp1, Topors, Tor1aip1, Tor1aip2, Tor1b, Tor2a, Tox, Tox2, Tox4,
Tpbg, Tpcn2, Tpd52, Tpd52l2, Tpgs1, Tpm1, Tpm4, Tpmt, Tpp1, Tpp2, Tpr, Tpra1, Tprg1l, Tprkb, Tprn, Tpst2, Tpt1, Tpx2, Tra2b, Trabd, Trabd2b, Tradd, Traf2, Traf3ip3, Traf6,
Traf7, Traip, Traj31, Traj41, Trak2, Tram1l1, Trap1, Trappc11, Trappc13, Trappc2, Trappc2b, Trappc2l, Trappc3, Trappc4, Trappc6a, Trappc8, Trappc9, Trav10d, Trav13-2, Trav13-5, Trbj1-4, Trbj1-5, Trbj1-6, Trbj1-7, Trbv31,
Trdmt1, Trem1, Trex1, Trgj2, Triap1, Trib1, Trib2, Trib3, Trim12c, Trim17, Trim23, Trim24, Trim3, Trim30a, Trim30b, Trim35, Trim36, Trim37, Trim39, Trim41, Trim44, Trim46, Trim59, Trim7, Trim71,
Trim8, Trim9, Trio, Triobp, Trip10, Trip12, Trip4, Trir, Trmo, Trmt1, Trmt10a, Trmt10c, Trmt112, Trmt13, Trmt2a, Trmt44, Trnau1ap, Trnp1, Trnt1, Troap, Trp53, Trp53bp1, Trp53bp2, Trp53i13, Trp53inp1,
Trp53inp2, Trp53rka, Trp53rkb, Trpc4ap, Trpm1, Trpm7, Trpm8, Trrap, Trub1, Trub2, Tsacc, Tsc1, Tsc2, Tsc22d1, Tsc22d2, Tsen2, Tsen34, Tsen54, Tsfm, Tsg101, Tsga10, Tshb, Tshz1, Tshz2, Tsn,
Tsnax, Tsnaxip1, Tspan14, Tspan15, Tspan31, Tspan33, Tspan4, Tspan5, Tspan7, Tspan9, Tspo, Tspyl2, Tspyl4, Tspyl5, Tsr1, Tssc4, Tssk6, Tst, Ttbk2, Ttc1, Ttc14, Ttc19, Ttc21b, Ttc23, Ttc27,
Ttc3, Ttc32, Ttc33, Ttc39b, Ttc39d, Ttc41, Ttc5, Ttc7, Ttc9, Ttc9c, Ttf1, Tti1, Tti2, Ttk, Ttl, Ttll10, Ttll11, Ttll12, Ttll13, Ttll5, Ttll6, Ttll9, Ttpal, Ttyh1, Ttyh2,
Ttyh3, Tub, Tuba1a, Tuba1b, Tubb2b, Tubb4b, Tubb5, Tubd1, Tube1, Tubg2, Tubgcp2, Tubgcp3, Tubgcp4, Tubgcp5, Tubgcp6, Tufm, Tusc1, Tut1, Tut4, Tut7, Tvp23b, Twf1, Txlna, Txn1, Txndc11,
Txndc12, Txndc15, Txndc16, Txndc9, Txnip, Txnl1, Txnl4a, Txnl4b, Txnrd1, Txnrd2, Txnrd3, Tyro3, Tysnd1, Tyw1, Tyw2, Tyw3, Tyw5, Tzmp1, U2af1, U2af1l4, U2af2, U2surp, Uba1, Uba2, Uba5,
Ubac1, Ubac2, Ubald1, Ubald2, Ubap1, Ubap1l, Ubap2, Ubash3b, Ubb, Ube2b, Ube2c, Ube2d1, Ube2d2a, Ube2d3, Ube2e1, Ube2e2, Ube2e3, Ube2f, Ube2g1, Ube2g2, Ube2i, Ube2j1, Ube2j2, Ube2l3, Ube2l6,
Ube2m, Ube2n, Ube2q1, Ube2q2, Ube2s, Ube2t, Ube2v1, Ube2v2, Ube2w, Ube3a, Ube3b, Ube3d, Ube4a, Ubfd1, Ubiad1, Ubl3, Ubl4a, Ubl5, Ubl7, Ublcp1, Ubn2, Ubp1, Ubqln1, Ubqln4, Ubr1,
Ubr2, Ubr3, Ubr4, Ubxn1, Ubxn10, Ubxn11, Ubxn2a, Ubxn4, Ubxn6, Uchl1, Uchl3, Uchl5, Uckl1, Ufc1, Ufd1, Ufl1, Ufm1, Ufsp2, Uggt1, Uggt2, Ugt1a10, Ugt1a6a, Ugt2a2, Ugt3a1, Uhmk1,
Uhrf1, Uhrf2, Uimc1, Ulk2, Ulk4, Umad1, Umodl1, Unc119, Unc13a, Unc13b, Unc45a, Unc50, Unc5b, Unc5d, Unc79, Unc80, Unc93b1, Uncx, Ung, Unk, Uox, Upf2, Upf3a, Upf3b, Upp2,
Uqcc2, Uqcc4, Uqcr10, Uqcr11, Uqcrc1, Uqcrc2, Uqcrfs1, Uqcrh, Uqcrq, Urb1, Urb2, Urgcp, Uri1, Urm1, Uros, Use1, Usf1, Usf2, Usf3, Ush2a, Ushbp1, Usp1, Usp12, Usp16, Usp17lc,
Usp19, Usp2, Usp21, Usp24, Usp28, Usp3, Usp30, Usp32, Usp34, Usp36, Usp39, Usp4, Usp42, Usp43, Usp44, Usp46, Usp47, Usp48, Usp5, Usp53, Usp54, Usp8, Uspl1, Ust, Utp14a,
Utp15, Utp20, Utp23, Utp25, Utp3, Utp4, Utp6, Uvrag, Uvssa, Uxs1, Vac14, Vamp1, Vamp2, Vamp4, Vangl1, Vangl2, Vapa, Vapb, Vars1, Vash2, Vasp, Vat1l, Vav3, Vcan, Vcl,
Vcp, Vcpip1, Vdac2, Vdac3, Vegfa, Vegfb, Vezt, Vgf, Vgll3, Vgll4, Vim, Vipas39, Vipr1, Virma, Vkorc1, Vldlr, Vma22, Vmac, Vmn1r122, Vmn1r173, Vmn1r19, Vmn1r211, Vmn1r4, Vmn1r40, Vmn1r46,
Vmn1r84, Vmn1r9, Vmn2r101, Vmn2r2, Vmn2r54, Vmn2r56, Vmn2r72, Vmp1, Vpreb1a, Vpreb1b, Vps11, Vps13a, Vps13b, Vps13d, Vps16, Vps18, Vps26b, Vps26c, Vps28, Vps29, Vps33a, Vps33b, Vps35, Vps35l, Vps36,
Vps37a, Vps37c, Vps37d, Vps39, Vps41, Vps45, Vps4a, Vps4b, Vps50, Vps51, Vps52, Vps53, Vps72, Vps8, Vrk3, Vstm2a, Vta1, Vti1a, Vti1b, Vwa2, Vwa3b, Vwa5a, Vwa8, Vwc2, Vwf,
Wac, Wapl, Wars1, Wars2, Wasf1, Wasf2, Washc2, Washc3, Washc5, Wasl, Wbp11, Wbp2, Wbp4, Wdcp, Wdfy1, Wdfy2, Wdfy3, Wdfy4, Wdhd1, Wdpcp, Wdr1, Wdr12, Wdr17, Wdr18, Wdr19,
Wdr24, Wdr25, Wdr26, Wdr3, Wdr31, Wdr35, Wdr36, Wdr37, Wdr38, Wdr4, Wdr41, Wdr43, Wdr44, Wdr45, Wdr45b, Wdr46, Wdr47, Wdr5, Wdr53, Wdr59, Wdr5b, Wdr6, Wdr62, Wdr7, Wdr73,
Wdr75, Wdr76, Wdr77, Wdr82, Wdr83, Wdr83os, Wdr89, Wdr90, Wdr91, Wdr95, Wdsub1, Wdtc1, Wee1, Wfikkn2, Wfs1, Whamm, Whr1, Whrn, Wipf1, Wipf2, Wipf3, Wipi1, Wipi2, Wiz, Wnk1,
Wnk2, Wnt11, Wnt16, Wnt7a, Wrap53, Wrnip1, Wsb1, Wsb2, Wtap, Wwc2, Wwox, Wwp1, Wwp2, Wwtr1, Xab2, Xiap, Xkr6, Xndc1, Xntrpc, Xpc, Xpnpep3, Xpo1, Xpo5, Xpo6, Xpo7,
Xpot, Xrcc1, Xrcc2, Xrcc3, Xrcc5, Xrcc6, Xrn2, Xrra1, Xtbd1, Xxylt1, Xylt1, Yae1d1, Yap1, Yars1, Yars2, Ybey, Ybx1, Ybx2, Yeats4, Yes1, Yif1a, Yif1b, Yipf1, Yipf2, Yipf5,
Yjefn3, Yju2, Yju2b, Ylpm1, Yme1l1, Ypel1, Ypel2, Ypel5, Yrdc, Ythdf1, Ythdf3, Ywhab, Ywhae, Ywhag, Ywhah, Ywhaq, Ywhaz, Yy1, Zap70, Zbed3, Zbed4, Zbed6, Zbtb1, Zbtb10, Zbtb11,
Zbtb12, Zbtb14, Zbtb16, Zbtb17, Zbtb18, Zbtb2, Zbtb20, Zbtb22, Zbtb24, Zbtb25, Zbtb26, Zbtb3, Zbtb35, Zbtb37, Zbtb38, Zbtb4, Zbtb40, Zbtb41, Zbtb43, Zbtb44, Zbtb45, Zbtb5, Zbtb6, Zbtb7a, Zbtb7b,
Zbtb7c, Zbtb8os, Zbtb9, Zc2hc1a, Zc3h10, Zc3h11a, Zc3h12c, Zc3h12d, Zc3h14, Zc3h15, Zc3h18, Zc3h3, Zc3h4, Zc3h6, Zc3h8, Zc3hav1, Zc4h2, Zcchc14, Zcchc17, Zcchc24, Zcchc4, Zcchc7, Zcchc8, Zcwpw1, Zdhhc12,
Zdhhc14, Zdhhc17, Zdhhc21, Zdhhc24, Zdhhc3, Zdhhc4, Zdhhc5, Zdhhc6, Zdhhc8, Zeb2, Zer1, Zfand2a, Zfand2b, Zfand3, Zfand5, Zfand6, Zfas1, Zfat, Zfc3h1, Zfhx2, Zfhx3, Zfhx4, Zfp1, Zfp1006, Zfp101,
Zfp105, Zfp106, Zfp11, Zfp110, Zfp112, Zfp113, Zfp12, Zfp120, Zfp13, Zfp142, Zfp143, Zfp146, Zfp148, Zfp160, Zfp180, Zfp182, Zfp184, Zfp189, Zfp2, Zfp207, Zfp212, Zfp213, Zfp217, Zfp219, Zfp229,
Zfp236, Zfp239, Zfp24, Zfp251, Zfp26, Zfp260, Zfp263, Zfp27, Zfp276, Zfp277, Zfp28, Zfp280b, Zfp280d, Zfp281, Zfp282, Zfp286, Zfp30, Zfp318, Zfp322a, Zfp326, Zfp334, Zfp335, Zfp341, Zfp346, Zfp35,
Zfp354b, Zfp354c, Zfp358, Zfp36, Zfp365, Zfp369, Zfp36l1, Zfp36l2, Zfp37, Zfp382, Zfp385a, Zfp385b, Zfp386, Zfp39, Zfp395, Zfp397, Zfp407, Zfp408, Zfp410, Zfp414, Zfp422, Zfp423, Zfp438, Zfp444, Zfp446,
Zfp451, Zfp454, Zfp457, Zfp458, Zfp46, Zfp473, Zfp51, Zfp511, Zfp512, Zfp513, Zfp518a, Zfp521, Zfp524, Zfp526, Zfp532, Zfp536, Zfp553, Zfp560, Zfp563, Zfp568, Zfp574, Zfp58, Zfp583, Zfp593os, Zfp595,
Zfp597, Zfp606, Zfp607b, Zfp608, Zfp609, Zfp617, Zfp619, Zfp62, Zfp622, Zfp623, Zfp629, Zfp639, Zfp64, Zfp644, Zfp646, Zfp65, Zfp652, Zfp653, Zfp658, Zfp661, Zfp663, Zfp664, Zfp668, Zfp672, Zfp687,
Zfp689, Zfp69, Zfp696, Zfp697, Zfp703, Zfp704, Zfp706, Zfp707, Zfp708, Zfp710, Zfp711, Zfp712, Zfp715, Zfp719, Zfp729a, Zfp738, Zfp740, Zfp747l1, Zfp759, Zfp763, Zfp764, Zfp764l1, Zfp768, Zfp772, Zfp787,
Zfp788, Zfp790, Zfp791, Zfp804b, Zfp809, Zfp81, Zfp810, Zfp811, Zfp825, Zfp830, Zfp84, Zfp850, Zfp865, Zfp866, Zfp868, Zfp87, Zfp871, Zfp874b, Zfp882, Zfp9, Zfp91, Zfp93, Zfp932, Zfp933, Zfp935,
Zfp94, Zfp941, Zfp942, Zfp944, Zfp945, Zfp947, Zfp948, Zfp950, Zfp952, Zfp960, Zfp961, Zfp963, Zfp970, Zfp975, Zfp995, Zfp998, Zfpl1, Zfr, Zfx, Zfyve1, Zfyve19, Zfyve21, Zfyve26, Zfyve27, Zfyve28,
Zgpat, Zgrf1, Zhx2, Zhx3, Zic4, Zkscan14, Zkscan16, Zkscan17, Zkscan2, Zkscan4, Zkscan8, Zmat4, Zmat5, Zmiz1, Zmpste24, Zmym4, Zmym6, Zmynd11, Zmynd12, Zmynd19, Znfx1, Zng1, Znhit1, Znhit3, Znhit6,
Znrd2, Znrf1, Znrf2, Znrf3, Zpbp2, Zranb1, Zranb3, Zrsr2, Zscan20, Zscan21, Zscan22, Zscan25, Zscan29, Zswim2, Zswim4, Zswim6, Zswim9, Zup1, Zwilch, Zwint, Zxdc, Zzef1, Zzz3

Transcription factor: Lhx2 (LIM homeobox protein 2)
